# adenine binding

Organism: Schizosaccharomyces pombe
Source: Gene Ontology annotations
Aspect: molecular function
Evidence codes: IBA biological aspect of ancestor

Binding to adenine, a purine base.

Genes annotated directly (1):
- apt1 (adenine phosphoribosyltransferase): enables, IBA

Identifier: GO:0002055
Synonyms: 6-aminopurine binding
Parent terms: is a purine nucleobase binding
